Organism: Homo sapiens
Source: MSigDB 2026.2.Hs, GO biological process

Members (321):
ADGRA2, ADNP, ALPK2, AMER1, AMER2, AMER3, AMFR, ANKRD6, APC, APC2, APCDD1, APCDD1L, APOE, APP, ATP6AP2, ATP6V0C, ATP6V1C2, AXIN1, AXIN2, BAMBI, BICC1, BIRC8, BMAL1, BMP2, BTRC,
C12orf43, CAPRIN2, CAV1, CBY1, CCAR2, CCDC134, CCDC88C, CCN4, CCNY, CCNYL1, CCNYL1B, CCNYL2, CDC73, CDH3, CDK14, CDON, CHD8, CITED1, CMAHP, COL1A1, CRBN, CSNK1A1, CSNK1A1L, CSNK1D, CSNK1E,
CSNK1G1, CSNK1G2, CSNK1G3, CSNK2A1, CTNNB1, CTNNBIP1, CTNND2, CXXC4, CYLD, DAAM2, DAB2, DAB2IP, DACT1, DACT3, DAPK3, DCDC2, DDIT3, DDX3X, DEPDC1B, DISC1, DIXDC1, DKK1, DKK2, DKK3, DKK4,
DKKL1, DRAXIN, EGF, EGFR, EGR1, EMD, FAM53B, FERMT1, FGFR2, FOLR1, FOXL1, FRAT1, FRMD8, FRMD8P1, FRZB, FUZ, FZD6, FZD7, FZD9, GID8, GLI1, GLI3, GNAQ, GPC3, GPC5,
GRB10, GREM1, GSK3A, GSK3B, GSKIP, HDAC1, HECW1, HHEX, HIC1, HMGXB4, HSP90B1, IGFBP1, IGFBP2, IGFBP4, IGFBP6, ILK, INVS, ITGA3, JADE1, JRK, JUP, KANK1, KCTD1, KREMEN1, LATS1,
LATS2, LBX2, LGR4, LGR5, LGR6, LIMD1, LINC00941, LMBR1L, LRP1, LRP4, LRRK1, LRRK2, LYPD6, LZTS2, MACF1, MAD2L2, MCC, MDFI, MDFIC, MDFIC2, MDK, MESD, MESP1, MEST, MIR1-1,
MIR1260B, MIR145, MIR183, MIR199A1, MIR19B1, MIR203A, MIR212, MIR26A1, MIR29B1, MIR29C, MIR346, MIR498, MIR501, MIR665, MLLT3, NEK4, NFATC1, NFATC4, NFKB1, NHERF1, NKD1, NKD2, NKX2-5, NLK, NOG,
NOTUM, NPHP3, NPHP4, NPPA, NRARP, NRBP1, NRBP2, NXN, OTUD5, OTULIN, PCDH11Y, PFDN5, PIN1, PLEKHA4, POU5F1, PPM1A, PPM1B, PPM1N, PPP1CA, PPP2CA, PPP2R3A, PRDM15, PRICKLE1, PRKN, PSEN1,
PTK7, PTPRO, PTPRU, RACK1, RBMS3, RBX1, RECK, RNF14, RNF146, RNF213, RNF220, RNF43, RPS12, RSPO1, RSPO2, RSPO3, RSPO4, RUVBL1, RUVBL2, SALL1, SBNO1, SCEL, SCYL2, SDHAF2, SEMA5A,
SENP2, SFRP1, SFRP2, SFRP4, SFRP5, SHISA2, SHISA6, SIAH2, SKI, SMAD3, SMAD4, SMARCA4, SMURF2, SNAI2, SNX3, SOST, SOSTDC1, SOX10, SOX13, SOX17, SOX2, SOX30, SOX4, SOX9, SPEF1,
SPIN1, SPIN4, STK11, STK3, STK4, SULF1, SULF2, TAX1BP3, TBL1X, TBL1XR1, TBX18, TCF7L1, TCF7L2, TERT, TGFB1, TLE1, TLE2, TLE3, TLE4, TLE5, TLE6, TLE7, TLR2, TMEM131L, TMEM132A,
TMEM170B, TMEM196, TMEM198, TMEM237, TMEM278, TMEM64, TMEM88, TMEM9, TNKS, TNKS2, TPBG, TPBGL, TRABD2A, TRABD2B, TRPM4, TSKU, UBAC2, UBE2B, UBR5, USP34, USP46, USP47, USP8, VCP, VGLL4,
VPS35, WDR20, WDR48, WIF1, WLS, WNK1, WNK2, WNK3, WNT11, WNT3, WNT3A, WNT5A, WNT5B, WWOX, WWTR1, XIAP, ZBED3, ZEB2, ZNF703, ZNRF3, ZRANB1

Gene list: GOBP_REGULATION_OF_WNT_SIGNALING_PATHWAY
regulation of Wnt signaling pathway
Exact source: GO:0030111
